GO term: glycosyltransferase activity
Species: Canis lupus familiaris
Database: Gene Ontology annotations
Description: Catalysis of the transfer of a glycosyl group from one compound (donor) to another (acceptor).
Identifier: GO:0016757
Synonyms: transferase activity, transferring glycosyl groups; transglycosidase activity; transglycosylase activity
Parent terms: is a transferase activity
Child terms with annotated genes: UDP-glycosyltransferase activity (128); sialyltransferase activity (22); hexosyltransferase activity (175); pentosyltransferase activity (50)
Aspect: molecular function
Evidence codes: IBA biological aspect of ancestor; IEA electronic annotation

Genes annotated directly (1):
- PGAP4 (post-GPI attachment to proteins GalNAc transferase 4): enables, IEA; IBA

Genes annotated directly: enables, IEA (87):
- ABO (ABO, alpha 1-3-N-acetylgalactosaminyltransferase and alpha 1-3-galactosyltransferase)
- ACCS (1-aminocyclopropane-1-carboxylate synthase homolog (inactive))
- ALG1 (ALG1 chitobiosyldiphosphodolichol beta-mannosyltransferase)
- ALG11 (ALG11 alpha-1,2-mannosyltransferase)
- ALG12 (ALG12 alpha-1,6-mannosyltransferase)
- ALG2 (ALG2 alpha-1,3/1,6-mannosyltransferase)
- ALG9 (ALG9 alpha-1,2-mannosyltransferase)
- B3GALNT1 (beta-1,3-N-acetylgalactosaminyltransferase 1)
- B3GALNT2 (beta-1,3-N-acetylgalactosaminyltransferase 2)
- B3GALT2 (beta-1,3-galactosyltransferase 2)
- B3GALT5 (beta-1,3-galactosyltransferase 5)
- B3GALT6 (beta-1,3-galactosyltransferase 6)
- B3GLCT (beta 3-glucosyltransferase)
- B3GNT3 (UDP-GlcNAc:betaGal beta-1,3-N-acetylglucosaminyltransferase 3)
- B3GNT4 (UDP-GlcNAc:betaGal beta-1,3-N-acetylglucosaminyltransferase 4)
- B3GNT6 (UDP-GlcNAc:betaGal beta-1,3-N-acetylglucosaminyltransferase 6)
- B3GNT7 (UDP-GlcNAc:betaGal beta-1,3-N-acetylglucosaminyltransferase 7)
- B3GNT8 (UDP-GlcNAc:betaGal beta-1,3-N-acetylglucosaminyltransferase 8)
- B3GNT9 (UDP-GlcNAc:betaGal beta-1,3-N-acetylglucosaminyltransferase 9)
- B4GALT1 (beta-1,4-galactosyltransferase 1)
- B4GALT2 (beta-1,4-galactosyltransferase 2)
- B4GALT3 (beta-1,4-galactosyltransferase 3)
- B4GALT4 (beta-1,4-galactosyltransferase 4)
- B4GALT5 (beta-1,4-galactosyltransferase 5)
- B4GALT6 (beta-1,4-galactosyltransferase 6)
- B4GALT7 (beta-1,4-galactosyltransferase 7)
- C1GALT1 (core 1 synthase, glycoprotein-N-acetylgalactosamine 3-beta-galactosyltransferase 1)
- CHPF (chondroitin polymerizing factor)
- CHSY1 (chondroitin sulfate synthase 1)
- EOGT (EGF domain specific O-linked N-acetylglucosamine transferase)
- EXT1 (exostosin glycosyltransferase 1)
- EXTL1 (exostosin like glycosyltransferase 1)
- EXTL2 (exostosin like glycosyltransferase 2)
- EXTL3 (exostosin like glycosyltransferase 3)
- FUT4 (fucosyltransferase 4)
- FUT5 (fucosyltransferase 5 (alpha (1,3) fucosyltransferase))
- FUT7 (fucosyltransferase 7)
- FUT8 (fucosyltransferase 8)
- GBGT1 (globoside alpha-1,3-N-acetylgalactosaminyltransferase 1)
- GCNT1 (glucosaminyl (N-acetyl) transferase 1)
- GCNT2 (glucosaminyl (N-acetyl) transferase 2)
- GCNT3 (glucosaminyl (N-acetyl) transferase 3, mucin type)
- GLT1D1 (glycosyltransferase 1 domain containing 1)
- GLT8D1 (glycosyltransferase 8 domain containing 1)
- GLT8D2 (glycosyltransferase 8 domain containing 2)
- GXYLT1 (glucoside xylosyltransferase 1)
- GXYLT2 (glucoside xylosyltransferase 2)
- GYG1 (glycogenin 1)
- GYG2 (glycogenin 2)
- LARGE1 (LARGE xylosyl- and glucuronyltransferase 1)
- LARGE2 (LARGE xylosyl- and glucuronyltransferase 2)
- LFNG (LFNG O-fucosylpeptide 3-beta-N-acetylglucosaminyltransferase)
- LOC100685413 (histo-blood group ABO system transferase-like)
- LOC102156144 (beta-1,3-galactosyl-O-glycosyl-glycoprotein beta-1,6-N-acetylglucosaminyltransferase 7)
- LOC111097775 (uncharacterized LOC111097775)
- LOC119879146 (beta-1,3-galactosyl-O-glycosyl-glycoprotein beta-1,6-N-acetylglucosaminyltransferase 4)
- LOC476397 (beta-1,4-galactosyltransferase 3-like)
- MFNG (MFNG O-fucosylpeptide 3-beta-N-acetylglucosaminyltransferase)
- MGAT4B (alpha-1,3-mannosyl-glycoprotein 4-beta-N-acetylglucosaminyltransferase B)
- MGAT5 (alpha-1,6-mannosylglycoprotein 6-beta-N-acetylglucosaminyltransferase)
- OGT (O-linked N-acetylglucosamine (GlcNAc) transferase)
- PARP1 (poly(ADP-ribose) polymerase 1)
- PARP11 (poly(ADP-ribose) polymerase family member 11)
- PARP12 (poly(ADP-ribose) polymerase family member 12)
- PARP14 (poly(ADP-ribose) polymerase family member 14)
- PARP15 (poly(ADP-ribose) polymerase family member 15)
- PARP16 (poly(ADP-ribose) polymerase family member 16)
- PARP2 (poly(ADP-ribose) polymerase 2)
- PARP3 (poly(ADP-ribose) polymerase family member 3)
- PARP4 (poly(ADP-ribose) polymerase family member 4)
- PARP6 (poly(ADP-ribose) polymerase family member 6)
- PARP8 (poly(ADP-ribose) polymerase family member 8)
- PARP9 (poly(ADP-ribose) polymerase family member 9)
- PIGB (phosphatidylinositol glycan anchor biosynthesis class B)
- PIGZ (phosphatidylinositol glycan anchor biosynthesis class Z (Gwada blood group))
- POFUT3 (protein O-fucosyltransferase 3)
- POFUT4 (protein O-fucosyltransferase 4)
- POMGNT2 (protein O-linked mannose N-acetylglucosaminyltransferase 2 (beta 1,4-))
- QTMAN (queuosine-tRNA mannosyltransferase)
- RFNG (RFNG O-fucosylpeptide 3-beta-N-acetylglucosaminyltransferase)
- TIPARP (TCDD inducible poly(ADP-ribose) polymerase)
- TNKS (tankyrase)
- TNKS2 (tankyrase 2)
- UGCG (UDP-glucose ceramide glucosyltransferase)
- XYLT1 (xylosyltransferase 1)
- XYLT2 (xylosyltransferase 2)
- ZC3HAV1 (zinc finger CCCH-type containing, antiviral 1)

Genes annotated directly: enables, IBA; IEA (6):
- GLT6D3 (glycosyltransferase 6 domain containing 3)
- GLT6D1 (glycosyltransferase 6 domain containing 1)
- A3GALT2 (alpha 1,3-galactosyltransferase 2)
- GGTA1 (glycoprotein alpha-galactosyltransferase 1)
- B3GALT4 (beta-1,3-galactosyltransferase 4)
- GLT6D2 (glycosyltransferase 6 domain containing 2)

Further genes annotated to more specific terms (151):
GALNT11, QTRT1, TMTC1, GALNT2, NEURL4, APRT, ST3GAL3, AGL, MGAT4F, ST3GAL5, GALNT15, ALG14, SIRT4, HEXA, ST6GAL2, PIGM, C24H20orf173, PIGQ, GALNT5, RXYLT1, ART5, B3GAT2, A4GNT, GALNT1, PNP,
UGGT2, UGT1A6, CSGALNACT2, HPRT1, QNG1, HAS3, QTRT2, QPRT, GALNT17, SIRT6, TMTC2, PRTFDC1, A0A8I3PHR6, LOC119876946, LOC102156298, ALG10, UGT2B31, GALNT16, PYGM, ST8SIA6, ST8SIA2, XXYLT1, C1GALT1C1, UGGT1, PLOD3,
TMTC4, GALNT10, ALG6, HAS1, GALNT6, DPY19L2, QTGAL, POFUT2, UGT3A2, ALG5, POGLUT2, GALNT9, GALNT14, GALNT13, TMEM260, GALNT3, GALNT8, ST3GAL1, POGLUT1, CHPF2, PYGL, MGAT2, COLGALT2, MGAT4E, ST6GALNAC6,
LOC119874467, ST8SIA5, MGAT4D, ST3GAL4, MGAT4A, ST8SIA1, ART4, GALNT18, LALBA, ST3GAL6, CSGALNACT1, UPP1, POMT2, ALG3, UGT8, ST6GALNAC5, LOC100682872, POMT1, B3GAT1, DPM1, FUT9, B4GALNT3, UMPS, GALNTL6, GBE1,
ST6GALNAC4, ANKS6, ST6GALNAC1, CHSY3, STT3B, TMTC3, B4GALNT2, A0A8I3NBQ2, ST8SIA3, DPY19L3, DPY19L1, HEXB, ART1, ST8SIA4, PYGB, HAS2, B4GALNT1, NAMPT, COLGALT1, B3GAT3, MGAT4C, B4GAT1, LOC119874465, LOC102152620, ART3,
A4GALT, GBA2, ST3GAL2, DPY19L4, ST6GAL1, POFUT1, GALNT12, LACC1, B4GALNT4, ST6GALNAC2, PIGV, LOC119874463, STT3A, ST6GALNAC3, GYS2, PPAT, ALG8, POGLUT3, FUT2B, GBA1, MTAP, POMGNT1, PIGP, FUT2, MGAT5B,
GYS1
